Organism: Homo sapiens
Source: MSigDB 2026.2.Hs, GO biological process

Members (63):
- PDK1 (pyruvate dehydrogenase kinase 1)
- MAP2K4 (mitogen-activated protein kinase kinase 4)
- NFE2L2 (NFE2 like bZIP transcription factor 2)
- PRODH (proline dehydrogenase 1)
- PRNP (prion protein (Kanno blood group))
- GSKIP (GSK3B interacting protein)
- MIR92A1 (microRNA 92a-1)
- DIABLO (diablo IAP-binding mitochondrial protein)
- STK24 (serine/threonine kinase 24)
- BAG5 (BAG cochaperone 5)
- SOD1 (superoxide dismutase 1)
- PPIA (peptidylprolyl isomerase A)
- NONO (non-POU domain containing octamer binding)
- PDCD10 (programmed cell death 10)
- TRAP1 (TNF receptor associated protein 1)
- MIR29B1 (microRNA 29b-1)
- CTNNB1 (catenin beta 1)
- HIF1A (hypoxia inducible factor 1 subunit alpha)
- CYP1B1 (cytochrome P450 family 1 subfamily B member 1)
- FGF2 (fibroblast growth factor 2)
- PARK7 (Parkinsonism associated deglycase)
- FBXW7 (F-box and WD repeat domain containing 7)
- PRKN (parkin RBR E3 ubiquitin protein ligase)
- HSPB1 (heat shock protein family B (small) member 1)
- ARL6IP5 (ARF like GTPase 6 interacting protein 5)
- HTRA2 (HtrA serine peptidase 2)
- PYCR1 (pyrroline-5-carboxylate reductase 1)
- VNN1 (vanin 1)
- WNT1 (Wnt family member 1)
- PARP1 (poly(ADP-ribose) polymerase 1)
- PINK1 (PTEN induced kinase 1)
- SIRT1 (sirtuin 1)
- STK25 (serine/threonine kinase 25)
- MAPK7 (mitogen-activated protein kinase 7)
- MIR19A (microRNA 19a)
- FZD1 (frizzled class receptor 1)
- INS (insulin)
- MAP3K5 (mitogen-activated protein kinase kinase kinase 5)
- UBQLN1 (ubiquilin 1)
- NME5 (NME/NM23 family member 5)
- ATF4 (activating transcription factor 4)
- TREM2 (triggering receptor expressed on myeloid cells 2)
- GATA4 (GATA binding protein 4)
- MIR195 (microRNA 195)
- ZNF622 (zinc finger protein 622)
- JAK2 (Janus kinase 2)
- CA3 (carbonic anhydrase 3)
- UACA (uveal autoantigen with coiled-coil domains and ankyrin repeats)
- NOL3 (nucleolar protein 3)
- P4HB (prolyl 4-hydroxylase subunit beta)
- PRKCD (protein kinase C delta)
- SOD2 (superoxide dismutase 2)
- SFPQ (splicing factor proline and glutamine rich)
- RACK1 (receptor for activated C kinase 1)
- FBXO7 (F-box protein 7)
- IL10 (interleukin 10)
- MCL1 (MCL1 apoptosis regulator, BCL2 family member)
- FYN (FYN proto-oncogene, Src family tyrosine kinase)
- ADCY10 (adenylate cyclase 10)
- DAXX (death domain associated protein)
- MMP2 (matrix metallopeptidase 2)
- MIR133A1 (microRNA 133a-1)
- AKT1 (AKT serine/threonine kinase 1)

Gene list: GOBP_INTRINSIC_APOPTOTIC_SIGNALING_PATHWAY_IN_RESPONSE_TO_OXIDATIVE_STRESS
intrinsic apoptotic signaling pathway in response to oxidative stress
Exact source: GO:0008631
